HOXB5
Homo sapiens, Harmonizome dataset JASPAR Predicted Human Transcription Factor Targets 2025

homeobox B5. This gene is a member of the Antp homeobox family and encodes a nuclear protein with a homeobox DNA-binding domain. It is included in a cluster of homeobox B genes located on chromosome 17. The encoded protein functions as a sequence-specific transcription factor that is involved in lung and gut development. Increased expression of this gene is associated with a distinct biologic subset of acute myeloid leukemia (AML) and the occurrence of bronchopulmonary sequestration (BPS) and congenital cystic adenomatoid malformation (CCAM) tissue. [provided by RefSeq, Jul 2008] (NCBI Entrez Gene Database, 3215)

Link: https://ncbi.nlm.nih.gov/gene/3215
Set type: transcription factor
Association: target gene-transcription factor associations predicted using known transcription factor binding site motifs
Measurement: association by computational motif search

Genes (1619):
AKAP17A, H4C15, DDI2, COPS2, OR8H2, GABRA1, FABP9, ITGA10, OR4K17, H3C7, PMEL, GUCY2D, API5, TAAR8, VPS72, FCRLB, ASMT, STRADB, OR4Q2, FCER1A, H2BC4, PP2D1, HTR3E, MEF2C, GOLGA8N,
OR8U1, ZFHX4, GMNN, MAPRE2, TUSC3, OR8I2, BUB1B-PAK6, SPTA1, OR4P4, OR2L2, PCDHA5, OR4K5, TTC39C, ADGRL2, TEK, PRR20E, UBE2E3, DOT1L, PDK4, ETFRF1, DNAI7, GPR141, FGF12, RIPOR1, MRPL48,
OR2L5, GOLGA8T, OR5L1, GRIA1, SLC9A4, TRPM8, OR4L1, ZNF536, SMARCAD1, OR10K2, NPVF, GRID2, TRIM22, KRT24, ERMP1, OR5H6, GIMAP2, TMEM178A, NR2F2, PLN, GSTA5, PTPRQ, OR2L3, OR8K1, CTIF,
NEO1, ARTN, MSR1, DEFB114, IFNG, POLR1B, IQCJ, TPBG, OR4K14, ARHGEF10L, PITRM1, CYLC1, OR5AR1, TAFA2, DHRS9, PCDHGB4, GALNT5, DKK2, PBX1, KRTAP4-9, LOC100996750, TMEM106A, PCDHB11, OR4Q3, EMB,
FPGT-TNNI3K, PCDHA4, JHY, COL4A2, OR4N5, LYRM9, PCNX4, ZNF701, OR8J1, OR1Q1, HEPACAM2, PFDN4, MYRFL, AKR1C1, DCT, AKR1E2, OPN1MW3, CST8, ZFAND2B, GMNC, LIPI, OR10K1, ASB11, ABCB1, PCDHA10,
KIF2B, SLC25A46, FAM47E-STBD1, GOLGA8H, GOLGA8J, CD200R1, TAAR9, ENTHD1, DUXB, SLC38A1, CCDC152, TRAFD1, CLDN12, TMEM225B, STARD3NL, METTL2B, ASB14, GJE1, CNTNAP2, OR4C6, ZRANB1, TRIM64, SSU72L6, CPA5, FYCO1,
LPAR4, IFNAR1, SLCO1B3, DSCAM, WWTR1, OR1C1, DEFB112, STEAP2, OR4K2, CFHR3, PCDHB14, CSN1S1, PRXL2A, GRAMD2B, GPRC6A, LYG2, ADAMTS13, ARHGEF26, TAS2R10, SLC26A3, DMXL1, VSIG2, EYS, RNF20, CYLC2,
OR4M2B, PGAP4, ETFBKMT, OR8J3, BPIFC, MACC1, AMTN, RXFP2, OPN5, GOLGA8Q, COL14A1, MGA, NPFFR2, PLGLB2, OR5I1, NMUR2, ERC2, SERF1A, SERF1B, TRPS1, TMPRSS11D, IDO2, PABPC5, CMKLR2, SFTA2,
SLC38A9, ADH7, KCNJ2, CRISP2, GALNTL6, OR4A47, ABCB5, GULP1, VAPB, GLYATL3, CLEC7A, PRKG1, A1CF, OTOL1, CR1, SLC19A1, OR11H1, OR6K6, CFC1, OR11H12, FUBP3, PIK3C2G, GTPBP8, HYAL4, PLEKHG7,
CCR2, DRC8, ZFP37, SLCO1B1, HEY2, IMPG2, STATH, KLHL4, ANGPTL3, SLC35B1, ZEB2, OR8A1, LRRC70, ZC3HAV1, DMAC1, OR5B2, OR4M1, THEMIS, PCDHA6, PCDHB13, LGSN, KRT28, H2AC11, ANGPTL1, OR4C15,
OR2A1, OR2J1, P2RY12, KLF7, ABCA10, SHROOM3, STARD5, TP53RK, TMPRSS11B, DEFB108B, DAZL, TARP, OR4C16, IQCF5, TMEM106B, SCYGR2, ATP6V0D2, SMCP, ASCL3, PTPRU, DSG1, RNF7, PTMS, SSBP1, PTRH2,
MFSD11, USP34, ZNF713, GLCCI1, PCDHGC3, TUBGCP4, OR6N1, KDM3A, OR2T5, OR9Q1, CDH19, OTX2, KLRC4-KLRK1, PHEX, OR2J3, ABCG1, MAGED4, RFPL4AL1, SPRYD4, RFPL4A, WDR76, CACNG8, ETNK1, MFAP1, SLC15A5,
PMF1-BGLAP, CPNE2, OR4F17, NIPSNAP3A, TRIP4, RRAGB, FAABTP, ZMPSTE24, TRAPPC3L, PCLAF, TSPAN19, OR14J1, CHCHD2, SCO1, SULT1E1, IL15, LRRN3, OR9I1, OR5L2, RNASE9, LRRIQ1, NBPF19, GFRA1, VANGL2, CRYAB,
OR7C2, CDKL4, SAMD9L, KLB, MIPEP, RBM33-DT, UBA3, NDNF, OR2AP1, PDE8B, OR6Y1, GOLGA1, DNM3, GJA8, PEX7, SCYL2, CLEC17A, ZNF124, FOXC2, FMO4, DEFB130A, FANCC, UNCX, MS4A1, GNG11,
CD163, APOOL, FAM240A, TEAD1, BMPER, ITM2B, NOX3, PCDHGB7, OR10G8, ZNF235, HECTD2, S100G, PAPOLG, HLA-DQB2, ACSS3, RAPGEF3, CRNKL1, GFRAL, TRIM6-TRIM34, GABRR2, KLHL41, KRT222, UBQLNL, IL33, CLCN5,
POSTN, ADAD1, CASP1, DMAP1, IMMP1L, CSDE1, GHRHR, FMO3, TRPC1, CLDN14, TNFRSF11B, MIURF, SPATA31F1, GPHRA, CERKL, RGS18, GRWD1, GLMN, OR10G7, MC2R, TAX1BP1, GTPBP1, SNRPN, REXO2, CLEC3B,
IMPG1, CATSPERB, MYH4, SPDYE8, DORIP1, MAPK6, VHL, TSPAN32, SULT1C3, METTL2A, OR9K2, CENPF, DEFB105B, KRT23, GLYAT, OR11H7, KLRC2, LURAP1L, COL4A6, COL4A5, LIPK, MYH15, PGC, CNOT10, ZNF267,
OR5D3, SUGCT, OR7A5, EHF, CLCA4, AGPAT5, GABRG2, GYS2, LUZP2, OR8S1, FABP2, OR10A4, LYRM7, OR7C1, NEBL, MRNIP, DEFB130B, SSU72L5, COL28A1, TTC36, RNASEL, EVI5, ZNF664, FGL1, OCLN,
SPRY1, SULT1B1, BRD3OS, TBCA, CHRM5, TRPC5OS, MYH10, OR6K3, OR10X1, DCTN6, IL20RB, UBAP1L, TRIM24, PM20D1, ZNF484, METTL21C, CAP1, LRRC69, NECAP1, OR52B4, OR51G2, PYDC2, HTR3B, OR6C68, ITPRID1,
CPHXL, LY6S-AS1, TMEM252, EFCAB11, DCN, OR8B8, IBSP, XIRP2, PHLPP1, TLR10, TDP1, FUT5, MMP1, ADAM28, MYO1B, TNFSF15, TRO, CARD18, OR5P2, RAB44, OR6C2, IL31RA, ITFG1, DTX4, SLC9A9,
CSF1, MGAT4C, CEP128, OR52J3, RBMX, NNT, DSG4, OR4F15, OR5AL1, OR2A7, RGS21, MRPS35, FTCDNL1, FOXN3, SLC18A1, UTY, MLIP, OLFML3, TOMM40, OR14K1, FAM171B, LANCL3, STAP1, MMP26, TMEM72,
EPHX4, RRN3, SEMA3A, SPC25, ANO3, GARIN1B, VPS13A, WDR17, ARL13A, DMRTA1, SPINK8, OR10R2, CTLA4, USP30, SULT1C4, SDC2, SENP5, CSTL1, EPC1, NYAP2, NUSAP1, FPR1, GSPT2, DDX60L, VIM,
TLR4, MSGN1, PRPF38B, NOSTRIN, CWC22, CXCL10, PLG, SELENOI, GPR65, MRPL15, HSD17B2, RBMXL2, KRTAP19-3, OR5A2, IL18R1, GLIS3, ANKEF1, MRPL54, CRISP3, OR52H1, ZNF770, SNU13, PPP1R2C, OR5D18, OR4D10,
ARHGEF9, FER, TMPRSS15, MYRIP, JCHAIN, OR2B6, BTN3A3, OR6C3, BMP10, CRYBG1, INTS6L, OR56B2, CFH, ABLIM1, SEC14L3, EPYC, OVCH2, FCRL5, OR4K15, EQTN, TIPARP, H2BN1, SFRP4, GRB14, RIOK3,
NF1, SLC35G2, OR8D2, CWC27, IFNA13, OR10S1, AGAP4, C8A, MAPK4, OR5W2, ZC3H11B, IL23R, OR6C65, GKN2, VCX3B, FMC1-LUC7L2, OR8J2, PPIAL4E, DISP1, KLRC4, PIGA, OR2AT4, CRB1, KNL1, LPL,
SNRPA1, SAMSN1, FGB, NOAZFP, DNTT, DRD3, RORA, HSFY1, SLC25A26, SGCD, GNRH1, DLC1, RBMS3, GPM6A, OR52E4, MGAM, ATP5PB, ABCA12, NXT2, ANKRD22, MIER3, SMC6, TMPRSS4, APOL3, KIF20B,
CAPN13, RUNX1, CTXN3, OR4A5, OR2T1, ZPBP, CST9, CHAF1A, TMEM52B, CLEC12A, COX7C, UGT2B28, TAAR1, ALKBH8, CDK7, TOX4, ZNF727, OR8G3, OR51F2, CLCA1, OR5AN1, MGAM2, ARHGEF7, AMBN, THSD7A,
EIF3F, DDX3Y, ITGAV, NDEL1, DLX1, MPV17L, OR8H3, CLPSL1, MFN1, FRMPD4, MSRB3, GPA33, C6orf89, YY2, PCGF6, CR2, NDUFA8, SLC5A12, FNDC7, CD200R1L, NKAPL, HECA, ZMAT4, DTHD1, TRPA1,
L3MBTL1, ASB4, CAPN7, CCDC172, EVI2B, KLHDC2, OR8B3, CHIC1, GSTA2, TSLIG3B, GFM2, ARHGEF37, NSA2, RMDN2, DENND1C, ALMS1, PCDHGA3, HESX1, OR2M3, PAMR1, DHRS7C, MANBAL, FUNDC2, FSTL5, RNF222,
FLG2, FOXO4, OR2AE1, ERCC6L, ADAM20, CREB5, DEFB128, EIF4EBP2, PITX2, DHRS2, CENPW, TCEAL2, NAALAD2, FAM216A, MAGED2, F9, COX15, CXCL8, TMEM63B, GYPE, CACNA1D, DUSP12, DHDH, IZUMO3, CFHR4,
TAS2R9, RALGPS2, STAM, TBL1X, MORF4L2, KRTAP6-2, HIVEP2, OOSP1, NPIPB6, PYROXD1, ZNF705A, ZNF195, UBN2, AK5, H3-3A, RXYLT1, HJV, GALNT17, SMIM30, ZNF117, GGA1, NAT9, CHMP6, RGS1, PPIG,
RBM27, MUC15, APBB1IP, SMR3A, ERCC1, POLR3F, ZNF620, DEFB107B, CMC2, SLC13A1, OR5T1, DUSP28, OR2T11, CNBD1, DEFB110, PRKG2, PMEPA1, IFI16, BCAS4, ZBED3, NUP133, IFNE, GABRG1, MMP10, CD101,
SNX12, ZNF619, CLEC2D, ELMOD1, RNASE7, PRR27, GIMD1, RFTN2, BRINP2, TNFAIP3, DEFB106A, OR13D1, NEU3, BCS1L, PCDHGB3, CD163L1, CXXC4, ERV3-1, CUTC, ATP11C, KLRC1, ABCC9, TAS2R39, CCNG1, PTP4A1,
CXCL11, GZMH, MON1B, POU2F1, OSTN, LEKR1, ZNF444, RPS8, MARCHF9, CFAP73, SLC38A12, CDC42EP3, DCD, ZNF519, C8B, COPS3, FBXO45, TDRD15, ZBTB8A, OR5T3, BLID, ERMN, MPZL3, TSPAN33, PAQR3,
SLITRK4, SLITRK5, PPFIBP1, CDC42SE2, THEM4, DBF4B, HTN3, SMTN, DSPP, CPLX4, RASSF6, ADH6, REPIN1, OR2G3, MRO, TPX2, OR5V1, GNG12, ACTL7A, CYLD, UQCRHL, ZNF107, OR4K1, NME9, OR10A7,
FAM24A, PDE6H, EDA, SRI, NUBP2, ING4, PCDHGC4, TRIM49C, MYPN, MCM3AP, ABCC10, MALRD1, HRNR, MYH1, CLDN17, NKAPD1, MSL3B, CSNK2A2IP, SIDT1, GSDMC, ZNF304, ABLIM3, SLC25A33, CTAGE8, SOS1,
ZIM3, NFKBIZ, SMIM18, IST1, HELT, TRIM58, HPX, NOX4, OR9A2, DAPK1, CTAGE15, APOH, MRPL47, CCDC7, KPNA2, AGR2, ALOX15B, PRRX1, KCTD3, SLC38A11, ETF1, TSHR, SMCO1, NDUFB5, TDO2,
SPINK13, FAM229B, CHGA, LMO7, UMPS, PPARG, DEFB103B, CD9, TMPRSS11E, SLC22A10, MALSU1, CCDC81, ZNF681, KIFAP3, RPN2, MINDY4B, TMT1A, ARK2C, ITGA2, LRRC28, ZNF830, RAB33B, IQCJ-SCHIP1, TTC23, MGP,
IL26, SERPINB3, SERPINB4, CLEC1B, INPP1, GLB1L3, TRAK2, MAPKAPK2, KDM2B, TRAPPC2, EPGN, ANKS4B, PKIB, SHOC2, CDH18, AAR2, SERINC1, SPO11, OR5H15, HHLA1, GLRX5, TRAPPC13, CMC4, KRTAP20-4, PNN,
RFPL1, SEH1L, DNAJB13, OR51V1, DYTN, WDR72, DEFB113, TRIM23, MTG1, SCN3A, TJAP1, ATXN7L3B, EYA4, SNAI2, RNASE6, CYP4A22, UBASH3B, OR5M11, FBXL15, UBE2NL, CLCN3, RNF133, TTC8, CDK10, NAPG,
LARP4, SEC24A, OCSTAMP, ERMARD, CA13, USP53, OFD1, MNT, ASB15, NR3C1, IAH1, ST8SIA3, PCDHGA10, RAB43, SERTAD4, NXPE3, OR6C4, ESM1, PRRG4, ZNF571, NUP205, AWAT1, BARHL1, STK26, KRTAP15-1,
PCCB, OR52E1, OR5M3, VDAC2, AP1AR, PRR23D2, ESCO2, VN1R5, POLG2, C3AR1, NBDY, SLF1, WDCP, DYNLT2, SHLD3, SPATA31G1, SORBS3, SKA3, TMC5, QPCT, PI3, DCTN3, MTUS2, SEMG1, OR7G2,
TM9SF4, OMD, ZKSCAN2, AGR3, MYCN, TNMD, SGMS2, NLRP4, DEFB127, NEUROD1, SPINT4, SPAG6, TRIM49D2, OR4C11, TACC1, HAUS2, OR12D2, ATP1B3, FFAR4, LRRC57, ENAM, TXLNB, OR11H4, CSRP3, LDHB,
MBNL2, KBTBD11, HINT3, IFT22, SLC25A16, OR6C6, LIX1, S1PR1, PRKCH, TBX6, AASDHPPT, NPIPB8, SHPRH, RGMB, PCNX1, CHMP7, SERPINB8, HFE, DAOA, KRTAP3-3, HAND2, OR4D1, CTSS, GNE, GDPD4,
STIM1, OR4K13, SLC31A2, TGFB1I1, TCEANC2, KCTD20, GABRR3, FAM177B, TMEM202, NOX5, TSLP, FDCSP, HTR2B, SH2D3C, OR51F1, TSACC, DAND5, NEURL1B, ARMCX3, GCM1, JMY, CYP3A43, MMP12, GALNT3, PLS3,
OR4X1, PCDHGA12, ARSH, DCLRE1B, TMEM39A, MPZ, BHMT2, SLC43A3, TTLL3, RPS6KA6, BRMS1L, FMN2, PBOV1, HSD3B2, FETUB, IL5RA, SEC23B, SLMAP, DMGDH, SEMA6A, DUXA, AKAP6, SMPDL3A, ATP13A5, PCDHA9,
TLE4, CDC37L1, UQCC3, CDK1, POGLUT1, TMEM9, SEMA3C, PHTF2, SLC18B1, CCDC66, MRPS33, ABCA8, FAM228B, TRIM49B, GCG, SF3B6, OR9G9, DPY19L4, ARID1B, RAG2, TASOR2, BICRAL, CPHXL2, GARIN1A, NUDT4B,
NHERF4, OR4N4C, KRABD5, GOLGA8B, SMIM19, SERPINI2, ZNF595, CAPZA2, CCDC179, TECPR2, IL33R, PFKM, SPATA7, OR5D13, UGT2B10, JAK2, MAP3K19, DYNC2LI1, BTNL2, KLHL8, ARHGAP24, ACRV1, MBOAT4, FEZF2, FOSB,
DNAJC21, TYRO3, NUTM2G, CYP2C19, GALNT15, GALNT18, HTR4, OR10G9, KCNK18, PRC1, OR4C45, CEP41, KRTAP4-8, ABRACL, PCDHGA11, MPP2, CACYBP, SYNGR1, SLC39A14, BMP4, OR2G6, MUC20, OR52B6, OR1L1, OR1L3,
KCNMB3, OR4S2, PGAP1, TNFSF11, DLAT, LMO1, PPP1R11, KRT20, KRT26, PCDHB3, SPAM1, CDH6, FMNL1, SOX4, TAS2R3, OR4N4, PCDHB16, RAB11A, FIG4, INO80B, PIK3C3, HOXC4, STXBP3, KCNAB1, SLC11A2,
FURIN, HIF1AN, ARFIP1, OR52E5, CINP, SPRR2A, SUCLG1, CFAP65, PLAAT3, PLPPR5, H2AP, KDM4F, ZNF892, SSU72L3, SPMIP7, QTMAN, ARL9, RAD54L, IL18, VWA2, HTATIP2, KIF6, KIF7, MPV17L2, ZNF546,
MARCKS, BMX, ACSM1, GSTO1, LARP1B, KCNIP1, TNFAIP6, OR2W1, CTNNB1, HGD, OR5K2, ADAM32, LRGUK, SRSF3, RTCA, RBBP5, ERI1, OR51B4, OR2L8, CCDC169-SOHLH2, CEP135, ANO5, SYNGAP1, H2BC11, ANTXR2,
MAB21L3, CACFD1, CALD1, U2SURP, ZNF451, SCAF1, TNFSF13B, ZNF577, GDF10, SYCE1L, BICDL1, FMNL1-AS1, OR2I1, SPATA18, GPC6, CTSK, FCRL4, PPIAL4A, ZFP14, TMED6, AMOTL1, EVX2, SERPINB10, FBXL5, FUZ,
DEFB118, RUFY1, LYZL1, PIAS1, EIF3E, LPA, BLOC1S5, SLC10A2, VCX, GNAL, ZBED11, CACNG1, FHL5, GPR22, GABRA5, SWT1, SAC3D1, VPS45, COX7A2, AMBP, FAM43B, FCGR2B, ZNF22, KDM4A, METAP2,
PKHD1, OR51E1, TUBGCP5, COQ8A, DEUP1, OOSP4B, SLC60A1, CHST7, PHACTR1, KRT35, OR4A16, CNKSR2, PSMD8, APPL2, DTWD1, OR3A3, FZD6, NR2E1, FAM227B, ADRA1B, FOXG1, NR2F1, CCDC83, ABCA5, ATOH8,
CCT6B, PARM1, RNPC3, FAM184A, HEATR6, ZNF17, CD274, LYRM1, CDC16, LIPJ, ERI2, PAK4, ICE1, TLR7, LECT2, RNF24, DNMBP, GKN1, CDSN, GTSF1, STX19, BRIX1, MARCHF7, LY6S, OR14L1,
GPC3, PLD3, CDCA4, HSFY2, KRTAP8-1, CDC14A, UCHL1, SCTR, DDAH1, SLC22A7, MUC21, WDR54, DTX3L, RPE65, REG3A, PA2G4, VWA5A, OR51A2, ADGRL3, CAPSL, DEFA1B, DEFA1, LRRC9, MOB1A, LRRC17,
KRTAP19-6, OR1J2, LCE2D, LIMK2, PSMA7, GATB, OR51I2, OR1G1, GRM3, HOXB5, CEP44, RNASE1, SGTA, FABP12, RGPD1, COX16, TRIM77, NEU2, HOMER2, NR1H4, KLRC3, RNF11, KHDRBS1, SYNJ2BP-COX16, TLR8,
MYH16, LZTS1, FBXO21, IQCF2, PNLIPRP3, GFY, MOB4, HMGB4, MRPS17, F13B, PNLIP, LYZ, CATIP, COL6A5, BUB1, PCDHGA6, RPS26, BCL2L2, OS9, POLR3G, OR2AK2, PDXDC1, OR5H14, AQP2, ZNF3,
HHAT, SULF1, OR6C74, OR3A2, GNG5, DDX5, PAPPA, WBP2NL, MMP2, DNAJB4, LRRC39, ACSM2A, TMEM184C, OR5AS1, EXOC4, ZNF268, SPHK1, LBR, PTH2, CCDC149, OR10A2, SSTR1, ZNF662, GNL3, PI15,
COQ10B, USP25, RFESD, OR6C76, VCX2, RASL10B, RPL22L1, PIGR, PVRIG, PCDHA8, OR5B21, ID4, VCX3A, PPP1R16B, FGFBP2, SOAT1, SYT12, ANAPC16, OR7D4, OR6N2, FYB1, ACOD1, TAFA4, CFAP206, CFAP107,
OR1R1, ITGA4, TRHR, MAGT1, KDM8, AARSD1, ESYT3, TBK1, ZFP64, ZWINT, TGM3, CPT2, SGCA, LOC105378220, DPPA3, MYL6B, PNKD, PAPPA2, ATP1B2, OR2AG1, CNTNAP5, PPIL1, IFIT3, MAP1LC3C, DMTF1,
PIK3AP1, MNAT1, MOV10L1, MLANA, RNF144B, APH1B, ZSCAN5C, OR52N1, RAB6C, SAMD9, RAP1A, ARMCX1, VWC2L, RASSF8, PPT2, FBXO4, XCL1, NCOR1, LMO2, OSBP, SPINK6, CYB5R2, RIT2, TMPRSS11F, TMEM212,
ZNF177, COX7B, DGCR6L, ZAR1, SELE, PPDPFL, H2AC4, PLA2G5, KCNA2, SLC35F3, MOBP, DAPL1, GDAP1, ALDH3B2, MXD1, FGF7, CENPI, SP5, ISCU, GNAT3, HADHB, TMEM191B, KRTAP21-1, BTN1A1, UPRT,
SIX3, ZNF852, TRHDE, OR2A14, SLC35A1, TSPAN4, RPL21, FMO1, OTOR, MARCHF10, LNC-LBCS, SCPPPQ1, PBLD, RMDN3, ALDH8A1, CRK, TYRP1, OR7A10, CEBPZOS
